pyrimidine nucleoside catabolic process
Gallus gallus, Gene Ontology annotations

The chemical reactions and pathways resulting in the breakdown of one of a family of organic molecules consisting of a pyrimidine base covalently bonded to a sugar ribose (a ribonucleoside) or deoxyribose (a deoxyribonucleoside).

Identifier: GO:0046135
Synonyms: pyrimidine nucleoside breakdown; pyrimidine nucleoside catabolism; pyrimidine nucleoside degradation
Parent terms: is a pyrimidine nucleoside metabolic process; is a nucleoside catabolic process; is a pyrimidine-containing compound catabolic process
Child terms with annotated genes: pyrimidine deoxyribonucleoside catabolic process (1); pyrimidine ribonucleoside catabolic process (2)
Aspect: biological process
Evidence codes: IEA electronic annotation

Genes annotated directly (1):
- UPB1 (beta-ureidopropionase 1): involved in, IEA

Further genes annotated to more specific terms (3):
- CDA (cytidine deaminase)
- UPP2 (uridine phosphorylase 2)
- UPP1 (uridine phosphorylase 1)
